Organism: Mus musculus
Source: miEAA, GO Annotations indirect mature

microRNAs (38):
mmu-miR-10a-5p, mmu-miR-10b-5p, mmu-miR-1192, mmu-miR-1195, mmu-miR-1199-5p, mmu-miR-137-3p, mmu-miR-146a-5p, mmu-miR-153-3p, mmu-miR-17-5p, mmu-miR-188-3p, mmu-miR-20a-5p, mmu-miR-24-3p, mmu-miR-26a-5p, mmu-miR-290a-5p, mmu-miR-292a-5p, mmu-miR-3078-5p, mmu-miR-3089-5p, mmu-miR-324-3p, mmu-miR-339-5p, mmu-miR-344-3p, mmu-miR-344c-3p, mmu-miR-344d-3p, mmu-miR-344e-3p, mmu-miR-363-3p, mmu-miR-363-5p,
mmu-miR-369-3p, mmu-miR-374b-5p, mmu-miR-410-3p, mmu-miR-451a, mmu-miR-495-3p, mmu-miR-546, mmu-miR-665-3p, mmu-miR-669f-3p, mmu-miR-673-5p, mmu-miR-706, mmu-miR-804, mmu-miR-876-5p, mmu-miR-92a-3p

microRNA set: anterior/posterior axis specification, embryo (GO:0008595)
